# phosphoenolpyruvate transmembrane transporter activity

Organism: Candidozyma auris
Source: Gene Ontology annotations
Aspect: molecular function
Evidence codes: IEA electronic annotation

Enables the transfer of a phosphoenolpyruvate from one side of a membrane to the other.

Genes annotated directly (1):
- SLY41 (Sly41p): enables, IEA

Identifier: GO:0089721
Parent terms: is a monocarboxylic acid transmembrane transporter activity; is a organophosphate ester transmembrane transporter activity
